microRNA set: regulation of developmental pigmentation
Species: Homo sapiens
Database: miEAA, miRPathDB GO Biological process mature

microRNAs (17):
hsa-miR-205-5p, hsa-miR-199a-3p, hsa-miR-181a-5p, hsa-miR-148a-3p, hsa-miR-708-5p, hsa-miR-16-1-3p, hsa-miR-3191-5p, hsa-miR-222-3p, hsa-miR-153-3p, hsa-miR-34a-5p, hsa-miR-101-3p, hsa-miR-224-5p, hsa-miR-494-3p, hsa-miR-221-3p, hsa-miR-429, hsa-miR-200c-3p, hsa-miR-200b-3p
